Organism: Homo sapiens
Source: GenCC gene-disease validity submissions

Genes (1):
- GDF6 (growth differentiation factor 6): limited (autosomal dominant, Labcorp Genetics (formerly Invitae)) PMID:18425797 PMID:19129173

Disease: isolated microphthalmia 4
Identifier: MONDO:0013130
